# PMC5728719-elife-28415-fig2-data1.xlsx-13 Front V 15 Trailer DE Up txt-Name

Organism: Homo sapiens
Source: Enrichr library Rummagene signatures
Set type: gene sets mined from supplementary tables of open-access papers
Resource: https://rummagene.com/

Labelled up (285):
ABCA1, ACSBG2, ACTA1, ADAMTSL3, ADAP2, ADCY1, ADGRL4, ADIPOQ, ADORA2A, AGR2, AKR1D1, ANGPTL4, ANKRD13B, ANO4, AOC1, AQP1, ARHGAP20, ARHGAP25, ARHGEF33, ARMC3, ARR3, AS3MT, ATP1B4, ATP2B2, ATP9A,
BMP4, BNC1, C1QTNF12, CAPSL, CARD11, CCM2L, CD101, CD34, CD40, CD93, CDH13, CDH5, CDH8, CFAP100, CFAP73, CH25H, CHAT, CHRDL1, CHRNA6, CLBA1, CNGB1, CNIH3, CNTF, COLEC11, COMP,
CPLX1, CRB2, CSMD3, CSRP1, CTNNA3, CTSZ, CUEDC1, CX3CL1, CYP11A1, CYP17A1, DENND2D, DES, DGKI, DIPK2B, DLK1, DLL4, DNAH5, DNASE1L3, DOCK3, DRD5, DSCAML1, EDN1, EFHC2, EGFL7, EGR1,
ELN, EN1, ERICH3, ESM1, ESR2, F2RL2, FAM110D, FBLN5, FGFRL1, FLT1, FLT4, FOS, FRMPD3, GAB3, GAD2, GASK1B, GATA5, GATA6, GGT5, GJD4, GLDN, GPR82, GRIN2A, GYPC, HAND1,
HAO1, HAP1, HAPLN2, HEBP2, HHEX, HLX, HNF4G, HOXA3, HRH2, HSD17B2, HSPB1, IFI30, IGFBP1, IKBKE, IL18, IMPG2, IPCEF1, IQGAP2, IRF1, KAZALD1, KCNC1, KCNE4, KCNIP1, KCNQ4, KDR,
KIAA0040, KIAA1671, KIF3C, KLHL30, KLHL4, KLHL6, KRT78, LAMTOR1, LDB3, LGALS2, LHX2, LIX1, LMO2, LMO7, LOXL4, LRFN2, LRIG1, LRRC56, LRTM1, LUZP2, LY86, MAL, MAOA, MAP3K7CL, MASP2,
MBL2, MISP, MMP9, MMRN2, MOV10, MSS51, MUC5B, MUSTN1, MYCT1, MYH13, MYH7, MYO5C, MYO7A, MYOCD, NFIB, NKX2-5, NKX2-6, NOG, NQO2, NR3C1, NTN4, NXPH2, OSR1, P2RY4, PAX1,
PCDH15, PDGFRB, PDLIM1, PDZRN3, PERM1, PIEZO1, PIK3C2G, PIK3R6, PLA1A, PLEK2, PLEKHH3, PLEKHN1, PLVAP, PPARGC1A, PPFIA2, PPP1R36, PRDM6, PRKCA, PRKCH, PROCA1, PROK1, PROKR2, PROZ, PSTPIP2, QRFPR,
RAB44, RAC2, RAD9B, RANBP3L, RASGRP1, RASGRP3, RBM46, RBPMS2, RCSD1, RFX4, RIPPLY3, RNF144B, RNF213, ROBO3, RPE65, RSPH9, RUNX2, S100A11, SCARF1, SCML4, SCTR, SH3TC1, SHISAL1, SIGIRR, SLC18A2,
SLC1A6, SLC22A16, SLC28A3, SLC35D3, SLC39A14, SLC6A7, SLCO2B1, SMAD6, SNTG2, SNX21, SOD3, SORBS1, SOST, SPINK5, SPINK7, SPRY2, SPTBN5, STAB2, STC1, STEAP4, STK10, SULT1C3, SULT1C4, SYNPO2L, TACSTD2,
TAGLN, TAGLN2, TBX20, TEK, TEKT5, TET3, TGM2, TMEM196, TMEM268, TNFRSF8, TNN, TNR, TOPAZ1, TPBGL, TRIB1, TRIM55, TRMT9B, TRPM1, TSHZ2, TTLL2, TUBB6, UNC13D, UNC93A, UPB1, VGLL1,
VGLL2, VIP, VIT, VNN1, VOPP1, VPS9D1, WIPF3, WNT5B, XIRP1, XPNPEP2

Study: PMC5728719
